Gene set: PMC7966680-mmc2.xlsx-Th1 Signature-Down
Species: Homo sapiens
Database: Enrichr library Rummagene signatures
Study: PMC7966680
Set type: gene sets mined from supplementary tables of open-access papers
Resource: https://rummagene.com/

Labelled down (86):
STAM SLC33A1 NABP1 UGP2 ZNF394 HPGD IKZF2 TBC1D4 NEFL CTSA TNFAIP8 ZNF473 IL17RB ELOVL4 CTSH OSM USP10 MAP3K4 PTPN13 TLK1 IL2RA YEATS4 CISH COPS3 PHACTR2
CISD2 STXBP2 AMMECR1 MAGT1 GABARAPL1 ELAPOR1 TIAM1 SIRAL1 GABARAPL3 KIF3A MAF SEPTIN10 CCR4 FANK1 UEVLD LSR PIM2 TTC39C AQP3 CCR6 CRY1 CFL2 KCNN4 PKIA NR1D1
CCR10 LPAR6 ARHGAP31 RTKN2 ZBTB16 CMTM6 DNTTIP2 TUFT1 CBLL1 DAAM1 ZC2HC1A GNL3 ADAM12 CBLL2 PES1 TOM1 CREBL2 IVNS1ABP CORO2A BTF3L4 THUMPD3 GLB1 TRIM35 F5 ANK1
DDIT4 GALT BIRC3 SLC4A10 PI16 RAB3D HPCAL4 ICA1 FDFT1 RARG NIPAL2
